Curated Gene Ontology annotations of one organism
Evidence codes: EXP inferred from experiment; IDA direct assay; ISS sequence or structural similarity; NAS non-traceable author statement

DNA-templated viral transcription (biological process, GO:0039695)
- Ba71V-99 (DNA-directed RNA polymerase RPB1 homolog): involved in, NAS PMID:8506138
- Ba71V-053 (DNA-directed RNA polymerase RPB2 homolog): involved in, IDA PMID:8506138

symbiont-mediated suppression of host apoptosis (biological process, GO:0033668)
- BA71V-032 (Inhibitor of apoptosis protein): involved in, IDA PMID:11222676

symbiont-mediated suppression of host autophagy (biological process, GO:0140321)
- Ba71V-041 (Apoptosis regulator Bcl-2 homolog): involved in, EXP PMID:23228131

symbiont-mediated suppression of host interferon-mediated signaling pathway (biological process, GO:0140886)
- Ba71V-042 (Structural protein A137R): involved in, EXP PMID:35412346

symbiont-mediated suppression of host toll-like receptor signaling pathway (biological process, GO:0039722)
- BA71V-142 (Transmembrane protein I329L): involved in, EXP PMID:21203785

viral DNA repair (biological process, GO:0046787)
- Ba71V-134 (Probable AP endonuclease): involved in, IDA PMID:16641276

viral capsid assembly (biological process, GO:0019069)
- Ba71V-94 (Polyprotein pp62): involved in, IDA PMID:12438573
- Ba71V-92 (Polyprotein pp220): involved in, IDA PMID:12438573

virion attachment to host cell (biological process, GO:0019062)
- Ba71V-98 (Inner membrane protein p12): involved in, IDA PMID:8350406

3'-5' exonuclease activity (molecular function, GO:0008408)
- Ba71V-134: enables, IDA PMID:16641276

ATP hydrolysis activity (molecular function, GO:0016887)
- Ba71V-106 (Early transcription factor large subunit homolog): enables, ISS

DNA ligase (ATP) activity (molecular function, GO:0003910)
- LIG (DNA ligase): enables, EXP PMID:15938630

DNA polymerase activity (molecular function, GO:0034061)
- Ba71V-97 (Repair DNA polymerase X): enables, EXP PMID:24617852

DNA topoisomerase type II (double strand cut, ATP-hydrolyzing) activity (molecular function, GO:0003918)
- TOP (DNA topoisomerase 2): enables, EXP PMID:25463606

DNA-directed DNA polymerase activity (molecular function, GO:0003887)
- Ba71V-97: enables, IDA PMID:9388236

diphosphoinositol-polyphosphate diphosphatase activity (molecular function, GO:0008486)
- Ba71V-102 (mRNA-decapping protein g5R): enables, EXP PMID:11773415

endonuclease activity (molecular function, GO:0004519)
- Ba71V-134: enables, IDA PMID:16641276

mRNA 5'-triphosphate monophosphatase activity (molecular function, GO:0140818)
- Ba71V-101 (mRNA-capping enzyme): enables, ISS

thiol oxidase activity (molecular function, GO:0016972)
- Ba71V-073 (FAD-linked sulfhydryl oxidase): enables, EXP PMID:16537584

ubiquitin conjugating enzyme activity (molecular function, GO:0061631)
- UBC (Ubiquitin-conjugating enzyme E2): enables, EXP PMID:29472632

host cell Golgi apparatus (cellular component, GO:0044177)
- Ba71V-058 (CD2 homolog): located in, EXP PMID:30185597

host cell Golgi membrane (cellular component, GO:0044178)
- Ba71V-107 (Minor capsid protein p17): located in, EXP PMID:35844609

host cell cytoplasm (cellular component, GO:0030430)
- BA71V-006 (Protein L83L): located in, EXP PMID:29605728
- Ba71V-079 (Protein B602L): located in, EXP PMID:17035321
- Ba71V-109 (Protein D345L): located in, EXP PMID:35461299
- Ba71V-048 (Uncharacterized protein K205R): located in, EXP PMID:35215987
- TOP: located in, EXP PMID:25463606
- Ba71V-073: located in, EXP PMID:16537584
- UBC: located in, EXP PMID:29472632
- BA71R-029 (Protein MGF 505-7R): located in, EXP PMID:34696476
- A238L (IkB-like protein): located in, EXP PMID:18261759
- BA71V-032: located in, EXP PMID:8553574
- Ba71V-042: located in, EXP PMID:35412346
- Ba71V-111 (Cysteine protease S273R): located in, EXP PMID:11031264; located in, EXP PMID:34890644
- Ba71V-131 (Deoxyuridine 5'-triphosphate nucleotidohydrolase): located in, EXP PMID:10515998
- Ba71V-060 (Minor capsid protein M1249L): located in, EXP PMID:35853521
- BA71V-024 (Protein MGF 360-9L): located in, EXP PMID:35076286
- Ba71V-134: located in, IDA PMID:16641276

host cell endoplasmic reticulum (cellular component, GO:0044165)
- Ba71V-136 (Host translation inhibitor E66L): located in, EXP PMID:33328305
- Ba71V-041: located in, EXP PMID:23228131

host cell endoplasmic reticulum lumen (cellular component, GO:0044166)
- BA71V-015 (Protein MGF 110-6L): located in, EXP PMID:15016891

host cell endoplasmic reticulum membrane (cellular component, GO:0044167)
- BA71V-142: located in, EXP PMID:21203785
- Ba71V-107: located in, EXP PMID:9499098; located in, EXP PMID:8970959; located in, EXP PMID:35844609
- Ba71V-126 (Inner membrane protein p54): located in, EXP PMID:15047843
- Ba71V-057 (Lectin-like protein EP153R): located in, EXP PMID:21069396; located in, EXP PMID:10639320

host cell endoplasmic reticulum-Golgi intermediate compartment (cellular component, GO:0044172)
- BA71V-011 (Protein MGF 110-4L): located in, EXP PMID:15016891; located in, EXP PMID:9499098

host cell membrane (cellular component, GO:0033644)
- Ba71V-132 (Inner membrane protein pE248R): located in, EXP PMID:19793823

host cell mitochondrion (cellular component, GO:0033650)
- Ba71V-041: located in, EXP PMID:23228131

host cell nucleus (cellular component, GO:0042025)
- Ba71V-93 (Phosphoprotein p30): located in, EXP PMID:18775702
- UBC: located in, EXP PMID:29472632
- A238L: located in, EXP PMID:18261759; located in, EXP PMID:16365438
- Ba71V-134: located in, IDA PMID:16641276

host cell plasma membrane (cellular component, GO:0020002)
- BA71V-005 (Inner membrane protein p22): located in, EXP PMID:1994575
- Ba71V-058: located in, EXP PMID:30185597

host cell rough endoplasmic reticulum (cellular component, GO:0044168)
- Ba71V-102: located in, EXP PMID:29021398; located in, EXP PMID:11773415

virion membrane (cellular component, GO:0055036)
- Ba71V-107: located in, EXP PMID:9499098
- Ba71V-130 (Inner membrane protein E199L): located in, EXP PMID:32788374

virion nucleoid (cellular component, GO:0039642)
- Ba71V-049 (Structural DNA-binding protein p10): part of, IDA PMID:30185597

Organism: African swine fever virus BA71V
